Organism: Mus musculus
Source: Enrichr library MGI Mammalian Phenotype 2017
Set type: genes associated with a phenotype

Genes (27):
Ighmbp2, Mag, Sox10, Sh3tc2, Scarb2, Abcd1, Gjb1, Pou3f1, L1cam, Basp1, Lama2, Chst14, Adgrg6, Cldn19, Pmp22, Chat, Mpz, Adam22, Arsa, Il6st, Lpin1, Prx, Egr2, Dst, Lgi4,
Psap, Large1

Gene list: MP:0001106 abnormal Schwann cell morphology
